Organism: Homo sapiens
Source: miEAA, miRTarBase mature

microRNAs (11):
hsa-miR-204-5p, hsa-miR-6867-3p, hsa-miR-4469, hsa-miR-211-5p, hsa-miR-3184-3p, hsa-miR-4685-3p, hsa-miR-7113-3p, hsa-miR-155-5p, hsa-miR-6832-3p, hsa-let-7b-5p, hsa-miR-4287

microRNA set: SLC27A2
